Organism: Arabidopsis thaliana
Source: miEAA, GO Annotations indirect mature

microRNAs (4):
ath-miR173-5p ath-miR172b-3p ath-miR172c ath-miR172d-3p

microRNA set: cell differentiation (GO:0030154)
